Set: replicative
Species: Homo sapiens
Database: Harmonizome dataset GeneRIF Biological Term Annotations
Set type: biological term
Association: gene-biological term associations from literature-supported statements describing functions of genes
Measurement: association by literature curation

Genes (101):
A2M ABI3BP ACTB ASF1A ASF1B B3GAT1 BCL2 BID BLM BMI1 BRD7 BUB1B CARM1 CCND1 CDC25B CDC45 CDK2 CDKN1A CDKN1B CDKN2A CHEK1 CHEK2 CLU CXCR2 DDB1
DEK DUSP4 EIF4E ELAVL1 ENDOG EP400 FBH1 FGF2 FOXA2 H2AZ1 HIF1A HLA-B HOXC13 IFIH1 IGF2 ING2 JDP2 KIT L3MBTL1 LIG1 LMNA MAP2K4 MAP3K7 MAPK1 MCM6
MDK MIR146A MIR299 MMP1 MXD4 MYC NDN NEK4 NEK6 NOX4 NSMCE2 PBRM1 PCNA PHB1 PHB2 PLS3 PML POLH POLK PSMB5 PTEN PTGS2 RAD9A RAF1 REV1
REV3L ROMO1 RPA1 RSL1D1 RUNX1 SHC1 SIRT1 SIRT6 SIRT7 SMARCB1 SMURF2 SP1 SPRTN STAT2 TERT TNS1 TP53 TWNK UBC VAMP7 WDHD1 WNT16 WRN WWP1 XRCC6
ZBTB17
